# Preadipocyte, Adipose tissue

Organism: Homo sapiens
Source: CellMarker 2.0
Tissue: Adipose tissue
Condition: normal

Marker genes (3):
- CD36 (CD36 molecule (CD36 blood group)): experiment (PMID 25484990)
- WT1 (WT1 transcription factor): review (PMID 34260927)
- PECAM1 (platelet and endothelial cell adhesion molecule 1): reported as CD31; experiment (PMID 25484990)

Cell Ontology: CL:0002334
Papers: Characterization of mechanical and regenerative properties of human, adipose stromal cells. Cellular and molecular bioengineering 2014 (PMID 25484990) | Mesothelial cells are not a source of adipocytes in mice. Cell reports 2021 (PMID 34260927)
